# KLF17 (KLF transcription factor 17)

Organism: Homo sapiens
Source: ChEA3 tissue library, fibroblast
Content: genes co-expressed with the factor in samples of this tissue

Co-expressed genes (300):
CCL22, GPR12, CYP17A1, IKZF3, LRG1, TBC1D27P, WNT9B, ZNF169, CEACAM22P, KCNH6, RP11-52B19.10, C5AR1, CTCFL, SIDT1, SLC13A5, IYD, CR1, STMND1, RSPH3, AC156455.2, NPHS1, SCN3B, CFAP97D1, ANKRD45, ZBTB8B,
PTPN7, KIR3DX1, SEC14L4, MAP4K1, RP11-231P20.2, ANKRD30BP2, FAM9C, NR5A2, FCRL2, AC063976.7, NCCRP1, AL353898.1, RP11-339B9.1, MYO1F, YWHAQP5, MEFV, LPO, PCDHB11, C6orf141, SLC14A2, GP2, SLC47A1, RP11-278L15.4, RPS6KL1, SULT2A1,
ACER1, CCDC88B, NOS2P3, PRMT8, SMPD3, LILRA6, AIRE, HOATZ, SNX29P2, HAMP, STKLD1, TASL, TBX6, ISLR2, PSPN, SLC9B1, INGX, TERB1, IL10, RP11-347J14.4, MICOS10P2, RP11-805L22.2, SDR42E1, PRSS40A, UGT1A1,
MIOX, TCF23, VAV1, TAS2R4, KCNJ14, PLEKHD1, RP11-362F19.2, ZIK1P1, TRPM8, MTCO3P7, RP11-583F2.1, C2orf81, RP11-74M13.4, RP11-531F16.3, GPR132, ARL11, CFAP299, RSPH10B2, C6orf163, RSPH10B, LILRB1, RP11-58E21.1, HSPE1P10, SPATA6L, CCDC57,
SYTL1, ZIM3, CTB-134H23.3, RASSF6, RP11-551L14.4, MAB21L3, FN3K, PRR19, FRMPD3, NLRP12, TMEM266, SLC52A1, KCNE1, RP11-307A17.2, AL645728.1, ZNF713, NIM1K, FAM161A, EPHA10, TSLIG3C, WDR97, HTR3B, MTND4P9, DGKB, SLC30A2,
IARS2P1, ZNF665, TARS2, FBXW12, TNFRSF9, CISD1P1, PRRG4, ZNF321P, FAM227A, ATP6V0D2, TRIM73, MTCO3P21, TMPRSS11BNL, AC011998.2, RP11-1348G14.1, LPAL2, MRLN, GGT6, TFR2, PBOV1, SLC26A8, AC008565.1, VSIG1, AC110926.4, ZNF396,
CFAP221, AC016712.1, DMC1, TLCD3B, CLEC7A, TMC8, FAM153B, RP1L1, TMEM105, RP1-217P22.2, FCN1, CYP4F8, FBXO43, C4BPB, PIAS1, CFAP107, DNAH3, LRMDA, CYP1A2, DIRAS2, FBXO24, RP13-198D9.4, SLC25A34, FBXW10, AOAH,
ITGAL, ZG16, C5, OPRD1, CYP8B1, CACNB4, MDS2, FCAR, DMBT1L1, RASGRP4, NYAP2, RP1-274L7.4, CACNG8, LA16C-431H6.6, TRIM58, MKRN9P, PAN3, ST18, ARHGAP15, BRDT, SNTN, DHODH, RP11-382D8.5, SIGLEC8, SLIRP-OT1,
RP1-169K13.3, NOS1, DNAAF1, A2ML1, AL365202.1, MCOLN2, SENP7, DRC8, FAM47E, IL23R, PMCHL1, CYP2B7P, CCDC157, ZNF674, DUTP7, CTSW, PINLYP, ATP1A4, ENPP6, PIGBOS1, TAF8, TRPM6, CCDC27, GPR26, TMEM145,
IGHVII-30-43, DCDC1, CFAP418, CNKSR3, AGXT, ZNF345, MILR1, LDHBP1, ZNF383, CABP4, RP11-809N15.3, SPN, MPIG6B, SPACA6, WBP2NL, SLC36A2, C12orf60, LAT, ZNF556, RP11-346I3.2, SULT1C5P, PDE6A, ESR2, KIF6, MAGEB10,
CTC-281F24.3, PLIN5, SFTPB, RASGRP3, CD22, FRG2, LILRB4, ZDHHC8BP, SKP1P1, ABHD1, G6PC2, ZNF726, FGF22, GRM7, RP11-515E23.1, FER1L5, RP11-153M7.3, ONECUT3, HRH4, PRORY, CCDC200, SLFN12L, VENTXP4, CTB-159G17.3, AP005901.1,
CLEC3A, BNIP3P28, ZNF793, RP11-44D5.1, SPC25, PGCKA1, SPATA1, ACSM2A, SEC14L3, CLMN, CLEC4M, NECTIN4-AS1, CICP12, GMFG, IRGM, DAPL1, GYG2P1, MRPS17P1, RP11-126F18.2, RP11-169L17.3, SCARF1, POU2AF1, CTD-2547L16.3, AC073333.1, ZNF157
